ICC2
Homo sapiens, Enrichr library DepMap CRISPR GeneDependency CellLines 2023

Set type: genes whose CRISPR knockout reduces the fitness of a cancer cell line
Resource: https://depmap.org/

Genes (309):
HEXIM1, SPMIP6, PPL, DNAJC30, WDR54, RRAGA, MAP3K20, SMIM3, KRAS, UBE2J2, KDM8, VPS4A, BNIP3, BRD2, TAF9, ASCL5, NICOL1, RFX5, SPIC, PDCD6, SULT1A1, RDM1, CSTF2, SEPTIN14, PCNX3,
KCNJ9, OLFM2, NGLY1, ANKRD11, MANF, GCN1, H1-2, MRPL58, VPS54, GPATCH2, PCDHB2, CLDN19, H4C5, SLC61A1, ZNF511, RAB11A, SRM, SPAG4, FOXK1, GABBR2, SLMAP, LTB4R, FBXL6, CPLANE1, PEX6,
ENSA, PABIR1, CNOT9, LELP1, LST1, CACNB3, GPX8, DEFB129, ELOA, RCN2, FKBP11, BRK1, MRPL16, RPUSD4, CHRNG, OR6C6, EEFSEC, CS, SSH1, PTMS, FOSL1, IER3, RAC3, TMPRSS9, CLK2,
EPOP, TRIM61, SETDB1, PTDSS1, RMI2, TEAD3, ANP32E, EIF5B, STN1, FERMT2, ARHGEF5, RNF168, ONECUT3, SFT2D3, LTAP1, INHBE, ARMC10, ZNF680, KRTAP4-3, TAF3, C1QBP, EGLN1, ANKRD17, LAMTOR4, SLC4A7,
HOXC10, MARCHF5, DNM3, ZBTB48, UBE2Z, COA5, KRT4, MIB1, PGBDF, KRTAP4-9, HSD11B1L, ZFP69, ACSL3, OR4C46, SREBF1, ABHD11, HTRA3, TGOLN2, SDF2L1, C18ORF21, SLC3A2, WDTC1, TRIM9, DDX50, NAMPT,
PTAR1, CAMKK2, TEN1, SNX1, PIGH, PFAS, RBM10, TRAF2, COQ2, NDUFB6, C8orf33, CHST4, NAF1, C2orf68, WASHC3, RPUSD3, SUGP2, SLC35D2, HSF1, LENG1, ZSCAN18, FOXO3B, PRDX2, CMTM4, MUC20,
TRIM45, ZBTB3, NCKAP1, STARD7, TWF1, ZNF425, PSMD10, CITED4, COG4, HSP90AB1, TUFM, PARD6B, LRRC37A3, KCNQ4, H3C4, SLC25A5, CCDC12, EIF4EBP2, TFAP4, IGFBP3, ZNF687, NSMCE1, COASY, KHDRBS1, EEF1AKMT3,
COX6B1, GOLGA6D, RELA, MROH7, OR4K1, GPR84, USE1, ZNF317, TOX4, WHR1, LAGE3, MAP3K11, SLIRP, IMPDH2, KLRC2, COA3, AMY2A, PPARG, RC3H1, DNAJA1, TTC22, ESRRA, SH3BP5L, OR2C3, BCAP31,
ALKBH4, SIGMAR1, DLX3, COG2, SRRD, MFNG, PNMT, H4C3, TOR2A, EGFR, RITA1, STK40, PTCD1, NFE2L2, EVC, ABHD17A, HNRNPR, CDC42EP2, SDF2, TBC1D10B, OR4D9, USP1, ATP5MC1, TACC3, KATNB1,
JMJD6, EPC1, INTS10, H2AC25, WDR83OS, LYRM2, ADSS2, DNAI3, LCMT2, RBM15, FIBIN, SIRT7, NOL3, FAM89B, DCAKD, CARM1, RCVRN, UBE2A, BIRC6, SCG5, ARF1, FASN, UBA6, SVBP, KLF2,
TEKT4, ENDOG, OLFML3, NDUFA8, MT1HL1, GSTM4, TCERG1, BAP1, CACNA1G, HECTD1, CIT, ATXN7L3B, MT1X, PHC1, RANBP3, ZFC3H1, GPR137C, FAM168A, ZNF486, H2AC8, ZNF593, MRPL17, TCF7L1, MAP1LC3B, THUMPD1,
RFWD3, RRAGC, AKTIP, FDFT1, SEC14L3, KLF5, GABPB2, RHOF, MARVELD3, SPAG5, MRPL9, HYI, LLPH, ATP5IF1, SSTR4, PPM1J, ATP5ME, KRTAP10-1, KDR, CACYBP, RHOT1, ATP5MK, MAMSTR, USP19, HNRNPD,
TSC22D2, GNAI2, EPN3, PTK6, PDE12, PSAT1, OR10K1, NFRKB, CIDEB
